GO term: tRNA (guanine(18)-2'-O-ribose)-methyltransferase activity
Species: Macaca mulatta
Database: Gene Ontology annotations
Description: Catalysis of the reaction: S-adenosyl-L-methionine + guanosine 18 in tRNA= S-adenosyl-L-homocysteine + 2'-O-methylguanosine 18 in tRNA + H+.
Identifier: GO:0141100
Synonyms: tRNA (guanine(18)-2'-O-)-methyltransferase activity; tRNA (guanosine(18)-2'-O)-methyltransferase activity
Parent terms: is a tRNA (guanine) methyltransferase activity
Aspect: molecular function
Evidence codes: IEA electronic annotation

Genes annotated directly (1):
- TARBP1 (tRNA guanosine 2 -O-methyltransferase TARBP1): enables, IEA
